# intracellular manganese ion homeostasis (GO:0030026)

Organism: Mus musculus
Source: miEAA, GO Annotations indirect mature

microRNAs (10):
- mmu-miR-758-3p
- mmu-miR-466l-5p
- mmu-miR-466k
- mmu-miR-24-3p
- mmu-miR-26a-5p
- mmu-miR-190a-5p
- mmu-miR-466d-5p
- mmu-miR-9-5p
- mmu-miR-425-5p
- mmu-miR-466i-5p
